Organism: Bos taurus
Source: Gene Ontology annotations
Aspect: molecular function
Evidence codes: IEA electronic annotation

Genes annotated directly (1):
- TAAR5: enables, IEA

GO term: trimethylamine receptor activity
Combining with the biogenic amine trimethylamine to initiate a change in cell activity.
Identifier: GO:1990081
Parent terms: is a trace-amine receptor activity
